# SF295 CENTRAL NERVOUS SYSTEM

Organism: Homo sapiens
Source: Enrichr library Cancer Cell Line Encyclopedia
Set type: genes highly expressed in a cancer cell line relative to other lines
Resource: https://portals.broadinstitute.org/ccle/home

Genes (49):
- CHST1 (carbohydrate sulfotransferase 1)
- MAGEB6 (MAGE family member B6)
- MIR9-2HG (MIR9-2 host gene)
- CFAP46 (cilia and flagella associated protein 46)
- MMP12 (matrix metallopeptidase 12)
- NGEF (neuronal guanine nucleotide exchange factor)
- CFAP299 (cilia and flagella associated protein 299)
- LOC100507257
- MC4R (melanocortin 4 receptor)
- TIMP4 (TIMP metallopeptidase inhibitor 4)
- PDGFD (platelet derived growth factor D)
- FBXL9P (F-box and leucine rich repeat protein 9, pseudogene)
- MMP3 (matrix metallopeptidase 3)
- SYTL5 (synaptotagmin like 5)
- DIRAS3 (DIRAS family GTPase 3)
- ADAMTS19 (ADAM metallopeptidase with thrombospondin type 1 motif 19)
- GABRA2 (gamma-aminobutyric acid type A receptor subunit alpha2)
- LINC01551 (long independently transcribed non-coding RNA 1551)
- LOC100507353
- GABRB1 (gamma-aminobutyric acid type A receptor subunit beta1)
- AKAP6 (A-kinase anchoring protein 6)
- DIO2 (iodothyronine deiodinase 2)
- ANO4 (anoctamin 4)
- GABRA4 (gamma-aminobutyric acid type A receptor subunit alpha4)
- CCL26 (C-C motif chemokine ligand 26)
- PART1 (prostate androgen-regulated transcript 1)
- DRD1 (dopamine receptor D1)
- TPMT (thiopurine S-methyltransferase)
- HTR2A (5-hydroxytryptamine receptor 2A)
- BRINP3 (BMP/retinoic acid inducible neural specific 3)
- CROT (carnitine O-octanoyltransferase)
- GLDN (gliomedin)
- MMP13 (matrix metallopeptidase 13)
- LRRC17 (leucine rich repeat containing 17)
- ADGRG7 (adhesion G protein-coupled receptor G7)
- LOC283392
- SOSTDC1 (sclerostin domain containing 1)
- FGF5 (fibroblast growth factor 5)
- PTGFR (prostaglandin F receptor)
- HGF (hepatocyte growth factor)
- LOC400550
- FOXF1 (forkhead box F1)
- POU3F4 (POU class 3 homeobox 4)
- VPS53 (VPS53 subunit of GARP complex)
- SLN (sarcolipin)
- NDP (norrin cystine knot growth factor NDP)
- PDE5A (phosphodiesterase 5A)
- GPM6A (glycoprotein M6A)
- PCDH10 (protocadherin 10)
